GO term: C-C motif chemokine 19 receptor activity
Species: Rattus norvegicus
Database: Gene Ontology annotations
Description: Combining with the C-C motif chemokine 19 (CCL19) and transmitting the signal from one side of the membrane to the other to initiate a change in cell activity.
Identifier: GO:0038117
Parent terms: is a C-C chemokine receptor activity
Aspect: molecular function
Evidence codes: IBA biological aspect of ancestor; IEA electronic annotation; ISO sequence orthology

Genes annotated directly (1):
- Ccr7 (C-C motif chemokine receptor 7): enables, IBA; IEA; ISO
